bis(5'-adenosyl)-hexaphosphatase activity
Saccharomyces cerevisiae S288C, Gene Ontology annotations

Catalysis of the reaction: P1-P6-bis(5'-adenosyl) hexaphosphate + H2O = AMP + adenosine 5'-pentaphosphate.

Identifier: GO:0034431
Synonyms: AP(6)A hydrolase activity; AP-6-A hydrolase activity; AP6A hydrolase activity; diadenosine 5',5'''-P1,P6-hexaphosphate hydrolase activity
Parent terms: is a pyrophosphatase activity
Aspect: molecular function
Evidence codes: EXP inferred from experiment; IDA direct assay; IEA electronic annotation

Genes annotated directly (1):
- DDP1 (polyphosphatase DDP1): enables, IDA PMID:10085096; EXP PMID:10419486; IDA PMID:9450008; IEA
